Organism: Rattus norvegicus
Source: miEAA, GO Annotations indirect mature

microRNAs (2):
- rno-miR-206-3p
- rno-miR-433-3p

microRNA set: cellular response to light stimulus (GO:0071482)
